segment polarity determination
Drosophila melanogaster, Gene Ontology annotations

Division of the 14 parasegments of the embryo into anterior and posterior compartments; exemplified by the actions of the segment polarity gene products.

Identifier: GO:0007367
Parent terms: is a periodic partitioning
Aspect: biological process
Evidence codes: IDA direct assay; IEP expression pattern; IGI genetic interaction; IMP mutant phenotype; TAS traceable author statement

Genes annotated directly (39):
- wls (wntless): involved in, IMP PMID:16678095; IMP PMID:16678096; IMP PMID:17108000
- fz2 (frizzled 2): involved in, IGI with fz PMID:10457026; IGI with fz, wg PMID:10556068; IGI with arr PMID:12636921; IGI with fz PMID:16163385
- lgs (legless): involved in, IMP PMID:11955446; IMP PMID:15294866
- Dcr-1 (Dicer-1): involved in, IGI with AGO1 PMID:16934003
- pygo (pygopus): involved in, IMP PMID:11955446; IMP PMID:15043810
- dlp (dally-like): involved in, IMP PMID:11092814; IMP PMID:14602684; IMP PMID:15469840
- disp (dispatched): involved in, IMP PMID:10619433
- en (engrailed): involved in, TAS PMID:10611687; TAS PMID:15382142
- nkd (naked cuticle): involved in, IMP PMID:10693810; IMP PMID:17942091
- stan (starry night): involved in, IEP PMID:10490098; IMP PMID:10556066
- dally (division abnormally delayed): involved in, IMP PMID:11092814
- hh (hedgehog): involved in, IMP PMID:15930099; IMP PMID:7885476; IEP PMID:8166882; IMP PMID:8287482; 1 more
- bcd (bicoid): involved in, IMP PMID:16280349
- fz (frizzled): involved in, IGI with fz2 PMID:10457026; IGI with fz2, wg PMID:10556068; IGI with fz2 PMID:16163385
- AGO1 (Argonaute-1): involved in, IGI with Dcr-1 PMID:16934003; IGI with AGO2 PMID:16934003
- Apc2 (Adenomatous polyposis coli 2): involved in, IMP PMID:26446838
- rdx (roadkill): involved in, IMP PMID:16740475
- kn (knot): involved in, IDA PMID:22005665
- ci (cubitus interruptus): involved in, IMP PMID:2166702
- sfl (sulfateless): involved in, IMP PMID:16049108
- Axn (Axin): involved in, IMP PMID:10457025; IMP PMID:18561909; IMP PMID:22645652
- gsb (gooseberry): involved in, IGI with gsb-n PMID:23886579
- gsb-n (gooseberry-neuro): involved in, IGI with gsb PMID:23886579; IEP PMID:3123319
- AGO2 (Argonaute 2): involved in, IGI with AGO1 PMID:16934003
- sgl (sugarless): involved in, IMP PMID:16049108
- wg (wingless): involved in, IMP PMID:10556068; IMP PMID:12636921; IMP PMID:15930099; IMP PMID:16163385; 1 more
- smo (smoothened): involved in, IMP PMID:8700230
- rasp (rasp): involved in, IMP PMID:11486055; IMP PMID:11509241; IMP PMID:11861468
- Cow (Carrier of Wingless): involved in, IGI with wg PMID:25360738
- SoxN (SoxNeuro): involved in, IGI with wg PMID:17267442
- Egfr (Epidermal growth factor receptor): involved in, IMP PMID:15930099
- dsh (dishevelled): involved in, IMP PMID:12636921
- pan (pangolin): involved in, IGI with SoxN PMID:17267442
- Apc (APC-like): involved in, IGI with Apc2 PMID:26446838
- frc (fringe connection): involved in, IMP PMID:16049108
- arr (arrow): involved in, IMP PMID:11029006; IMP PMID:12636921
- fu (fused): involved in, IMP PMID:6776413
- arm (armadillo): involved in, IMP PMID:12636921; IMP PMID:15024404; IMP PMID:15043810; IMP PMID:15294866
- sgg (shaggy): involved in, IMP PMID:12636921; IMP PMID:2113617; IMP PMID:2570722

Shown not to apply (1):
- Tnks (tankyrase): involved in, IMP PMID:27068743
